# Pseudo-Turner syndrome

Organism: Homo sapiens
Source: Enrichr library Rare Diseases AutoRIF ARCHS4 Predictions
Set type: genes associated with a disease
Resource: https://amp.pharm.mssm.edu/geneshot/

Genes (200):
ABCC1, ABCD1, ABL1, ACTN1, ACTN4, AGPAT3, AKT1, AKT1S1, ANAPC2, ANKRD52, ANO6, ANXA11, ANXA6, AP3D1, APH1A, ARAP1, ARHGAP31, ARHGEF11, ARHGEF2, ATXN7L3, BAG6, BCL3, BLTP2, CAPNS1, CARM1,
CD81, CDC42BPB, CEBPB, CENPB, CHMP4B, CHPF2, CIC, CLCN7, CLPTM1, CLUH, CMTR1, CSNK1G2, CTDSP1, CTDSP2, CTSZ, CYFIP1, DENND5A, DLST, DNM2, EHBP1L1, EHD1, EIF4G1, ELF4, EML3, ERF,
FAM120A, FBRS, FLII, FLNA, FOSL2, FURIN, GAA, GAK, GANAB, GATAD2A, GNAI2, GNB1, GNB2, GNS, GPR107, GRINA, GRN, H6PD, HDLBP, HNRNPUL1, HTT, IGF2R, IL13RA1, INF2, INPPL1,
INTS1, ISY1-RAB43, KDM5C, KHNYN, KIF1C, KLF13, KLF16, LAMB2, LAMP1, LASP1, LRP1, LRP10, MAFK, MAN2B1, MAPKAPK2, METRNL, MGAT1, MGAT4B, MINK1, MMP14, MOGS, MPRIP, MVP, MYH9, MYO1C,
MYO9B, NACC1, NAGLU, NCOR2, NDST1, NELFB, NFE2L1, NIBAN2, NOP9, NOTCH2, NUCB1, OGDH, OGFR, PACSIN2, PBX2, PFKFB3, PHRF1, PICALM, PIEZO1, PLEKHM2, PLEKHO2, PLXNB2, PLXND1, PNPLA6, PPARD,
PPP1R12C, PPP1R18, PPP1R9B, PPP6R1, PRKACA, PRRC2A, PTPN23, PXDC1, PXN, RAB35, RAB5C, RAPGEF1, REXO1, RPS6KA4, RXRA, SBF1, SBNO2, SCAF1, SDF4, SEC16A, SEC61A1, SEPTIN9, SH3BP5L, SIRPA, SKI,
SLC12A4, SLC38A10, SLC39A7, SLC4A2, SMG5, SNX9, SPSB1, STAT6, STK40, STRN4, SUPT6H, SURF4, SZRD1, TAOK2, TBC1D2B, TBC1D9B, TFE3, TGFB1, TGOLN2, TICAM1, TIMP2, TLN1, TMBIM1, TMEM127, TMEM259,
TMEM63B, TNIP1, TNS3, TPCN1, TPM4, TRAPPC10, TRIM25, TRIP10, TRIP12, U2AF2, UPF1, USF2, USP19, VASP, WDR1, WDR81, WDTC1, ZC3H7B, ZDHHC5, ZNF316, ZNF592, ZNF710, ZNF865, ZSWIM8, ZYX
